# cell-matrix adhesion

Organism: Xenopus laevis
Source: Gene Ontology annotations
Aspect: biological process
Evidence codes: IEA electronic annotation

The binding of a cell to the extracellular matrix via adhesion molecules.

Genes annotated directly: acts upstream of or within, IEA (11):
- tecta.2.S (tectorin alpha, gene 2 S homeolog)
- tecta.L (tectorin alpha gene 1 L homeolog)
- lims1.S (LIM-type zinc finger domains 1 S homeolog)
- nid2.S (nidogen 2 S homeolog)
- lims1.L (LIM-type zinc finger domains 1 L homeolog)
- tecta.S (tectorin alpha gene 1 S homeolog)
- epdr1.L (ependymin related 1 L homeolog)
- nid2.L (nidogen 2 L homeolog)
- sned1.L (sushi, nidogen and EGF-like domains 1 L homeolog)
- nid1.S (nidogen 1 S homeolog)
- nid1.L (nidogen 1 L homeolog)

Identifier: GO:0007160
Parent terms: is a cell-substrate adhesion
